Organism: Homo sapiens
Source: Human Phenotype Ontology gene annotations

Genes with this phenotype in their diseases (19):
- DUOX2 (dual oxidase 2): Familial thyroid dyshormonogenesis (ORPHA:95716, frequent)
- DUOXA2 (dual oxidase maturation factor 2): Familial thyroid dyshormonogenesis (ORPHA:95716, frequent)
- GPX4 (glutathione peroxidase 4): spondylometaphyseal dysplasia, Sedaghatian type (OMIM:250220)
- HESX1 (HESX homeobox 1): Hypothyroidism due to deficient transcription factors involved in pituitary development or function (ORPHA:226307, frequent)
- INTU (inturned planar cell polarity protein): short-rib thoracic dysplasia 20 with polydactyly (OMIM:617925)
- IYD (iodotyrosine deiodinase): Familial thyroid dyshormonogenesis (ORPHA:95716, frequent)
- LHX3 (LIM homeobox 3): Hypothyroidism due to deficient transcription factors involved in pituitary development or function (ORPHA:226307, frequent)
- LHX4 (LIM homeobox 4): Hypothyroidism due to deficient transcription factors involved in pituitary development or function (ORPHA:226307, frequent)
- NAA10 (N-alpha-acetyltransferase 10, NatA catalytic subunit): Ogden syndrome (OMIM:300855, 2/8)
- PAX8 (paired box 8): hypothyroidism, congenital, nongoitrous, 2 (OMIM:218700)
- PEX26 (peroxisomal biogenesis factor 26): peroxisome biogenesis disorder 7A (Zellweger) (OMIM:614872, 1/1)
- POU1F1 (POU class 1 homeobox 1): Hypothyroidism due to deficient transcription factors involved in pituitary development or function (ORPHA:226307, frequent)
- PROP1 (PROP paired-like homeobox 1): Hypothyroidism due to deficient transcription factors involved in pituitary development or function (ORPHA:226307, frequent)
- RNU12 (RNA, U12 small nuclear): Craniosynostosis-anal anomalies-porokeratosis syndrome (ORPHA:85199, very frequent)
- SLC5A5 (solute carrier family 5 member 5): Familial thyroid dyshormonogenesis (ORPHA:95716, frequent)
- TG (thyroglobulin): Familial thyroid dyshormonogenesis (ORPHA:95716, frequent); thyroid dyshormonogenesis 3 (OMIM:274700, 1/1)
- TPO (thyroid peroxidase): Familial thyroid dyshormonogenesis (ORPHA:95716, frequent)
- TSHB (thyroid stimulating hormone subunit beta): Isolated thyroid-stimulating hormone deficiency (ORPHA:90674, frequent)
- TSHR (thyroid stimulating hormone receptor): Hypothyroidism due to TSH receptor mutations (ORPHA:90673, occasional)

Phenotype: Large posterior fontanelle
An enlargement of the posterior fontanelle relative to age-dependent norms.
Identifier: HP:0004491
Synonyms: Large posterior fontanel
Parent terms: is a Large fontanelles
